Organism: Homo sapiens
Source: MSigDB 2026.2.Hs, Human Phenotype Ontology

Members (90):
DST, SORD, SH3TC2, TCP1, SNORD115-1, JAG1, PWAR1, FLVCR1, ATXN1, GJB1, HERC2, PWRN1, SNORD116-1, RFX7, UNC13A, GRIA3, MPZ, ATL3, HK1, FBN1, DDHD1, MAGEL2, MKRN3, VCP, NGF,
RFC1, PMP22, AIFM1, PDXK, RAI1, ABCA1, DNM1L, ZFHX2, NTNG1, KIF1A, GABBR2, KCNQ1OT1, CLTCL1, PMP2, MADD, DEAF1, MFN2, ZEB2, IARS2, SMC1A, LMX1B, SPTLC2, LIFR, IGF2, CHAMP1,
SPTLC1, SHANK3, MCM3AP, EBF3, SCYL1, LRRC7, GNB4, NTRK1, COX18, BAG3, PDK3, UBTF, ATL1, TRIO, PRPS1, CDKL5, PRDM12, HSPB1, MECP2, TRPM3, NGLY1, ELP1, SCN11A, NEFL, HARS1,
ATXN7L3, TMEM218, NPAP1, SCN9A, MPV17, HNRNPK, SNUPN, TDP1, H19, HDAC4, PNPT1, KDM5C, CACNA2D1, GDAP1, CCT5

Gene set: HP_IMPAIRED_PAIN_SENSATION
Impaired pain sensation. Reduced ability to perceive painful stimuli. [https://orcid.org/0000-0002-0736-9199]
Exact source: HP:0007328
